cytoplasmic vesicle
Homo sapiens, Harmonizome dataset LOCATE Curated Protein Localization Annotations

A vesicle formed of membrane or protein, found in the cytoplasm of a cell. (Gene Ontology, GO_0031410)

Link: http://locate.imb.uq.edu.au/searchpages/HumanGO:0031410.shtml
Set type: cellular component
Association: protein-cellular component associations from low-throughput or high-throughput protein localization assays
Measurement: association by data aggregation

Genes (269):
ADAMTS1, ADCY3, ADCYAP1, ADGRL4, ANK2, ANXA2, ANXA6, ANXA7, AP1G1, AP1G2, AP1M1, AP1M2, AP1S1, AP1S2, AP1S3, AP2A1, AP3B1, AP3B2, AP3D1, AP3S2, APPBP2, AQP2, AQP5, AQP6, ARSB,
ATM, ATP1A1, ATP1B3, ATP6AP1, ATP6V1B2, ATP6V1G2, AVPR1B, AZU1, BDNF, BICD1, BIRC6, BLOC1S6, CACNA1F, CADPS, CADPS2, CALU, CAMP, CANX, CAPG, CASKIN1, CCR3, CCT4, CD207, CERKL, CGB3,
CHKA, CHMP4A, CLC, CLCN3, CLINT1, CLTC, CMA1, CNP, CNTN1, CPA3, CPE, CSNK1A1, CST7, CTSB, CTSD, DCT, DEFA4, DEFA5, DEFA6, DGKD, DGKH, DMXL2, DNAJC5, DNM1, DOC2A,
DPP7, DPYSL3, DRD3, DSC1, DTNBP1, DYNC1H1, EDAR, EHD1, EHD3, ELANE, EPN2, EPS15, ERP29, FASN, FGFR2, FGFR3, FRAS1, GAL, GANAB, GCK, GGA1, GGA3, GHRL, GKN1, GLOD4,
GNAL, GNLY, GOT1L1, GP2, GPNMB, GPRC5A, GRIK5, GRM1, GRM8, GZMK, GZMM, HIP1R, HSPA9, HSPD1, IAPP, ICA1, IFNB1, ITGAM, ITSN1, KCNC3, KIF1B, LAMP2, LCN2, M6PR, MALL,
MAP6, MAPK8IP3, MCOLN3, MMP14, MYH11, MYO6, N4BP3, NCS1, NEU1, NPC1, NPTX1, NTF3, NUMB, OPRK1, P2RX4, PAM, PCSK2, PCSK5, PDCD6IP, PDIA3, PDIA4, PDIA6, PGAP3, PGK1, PICALM,
PLPP2, PMEL, PPBP, PPIB, PRDX1, PRKN, PRSS16, PRTN3, PTCH2, PTPN9, PTPRN, RAB11FIP1, RAB11FIP3, RAB11FIP4, RAB26, RAB27A, RAB29, RAB35, RAB37, RAB3A, RAB3B, RAB3C, RAB3D, RAB3GAP2, RAB6A,
RAB8B, RASIP1, REEP6, REG1A, RHOBTB1, RIMS1, RIN2, RIN3, RNASE4, RNF5, RPH3A, RPH3AL, SCAMP1, SCAMP2, SCAMP5, SCG3, SCG5, SCGB1A1, SCRG1, SEC22B, SEC23A, SEC31A, SEL1L, SEPTIN5, SEPTIN6,
SERHL, SERPINB5, SERPINF1, SLC17A6, SLC18A2, SLC1A5, SLC22A1, SLC30A2, SLC30A5, SLC30A7, SLC30A8, SLC32A1, SLC39A3, SLC3A2, SLC6A16, SLC6A5, SNAP23, SNAP29, SORBS2, STOM, STXBP2, STXBP5, SV2B, SV2C, SVOP,
SYN2, SYN3, SYNGAP1, SYNGR1, SYNGR3, SYNJ1, SYPL1, SYT1, SYT11, SYT2, SYT4, SYT5, SYT7, SYTL2, SYTL5, TAOK2, TLR1, TP53INP2, TPSB2, TPSD1, TPSG1, TRAF7, TRHR, TRPV1, TRPV5,
TYRP1, UQCC1, VAMP1, VAMP7, VNN2, VPS37C, VPS41, VPS54, VTI1B, VWF, WDR7, WHRN, WIPF1, YKT6, YWHAB, YWHAZ, ZDHHC8, ZFYVE1, ZNRF1
